# Neuropilin and tolloid like family (NETO)

Organism: Homo sapiens
Source: HGNC gene groups

The Neuropilin and tolloid like family (NETO1 and NETO2) encode type-1 transmembrane proteins containing two CUB domains and one LDLa domain in the extracellular domain and a PDZ binding motifs at their C-terminal. They function as Kainate receptor (KAR) auxiliary subunits. References: PMID:41197725, PMID:22431337.

Members (2):
- NETO2 (neuropilin and tolloid like 2)
- NETO1 (neuropilin and tolloid like 1)

Identifier: HGNC group 3788
